Organism: Xenopus tropicalis
Source: Gene Ontology annotations
Aspect: biological process
Evidence codes: IBA biological aspect of ancestor

Genes annotated directly (1):
- sparc (secreted protein, acidic, cysteine-rich (osteonectin)): involved in, IBA

GO term: semicircular canal morphogenesis
The process in which the anatomical structures of the semicircular canals are generated and organized.
Identifier: GO:0048752
Synonyms: embryonic semicircular canal morphogenesis
Parent terms: is a tube morphogenesis; is a embryonic morphogenesis; part of inner ear morphogenesis; part of semicircular canal development
